Organism: Homo sapiens
Source: DisGeNET, all sources
Class: Neoplastic Process

Score 0.3 or more (12):
EGFR CCND1 CDKN1A NQO1 ERBB2 HRAS ODC1 PTGS2 SOD2 SPRR1A TGFA TGFB1

Score 0.1 to 0.3 (2):
- PLA2G4A (phospholipase A2 group IVA)
- PTGES (prostaglandin E synthase)

Score below 0.1, mostly text-mined (4):
TP53 PTEN ALDH3A2 RBP1

Disease: Papillomatosis
UMLS: C0205875
